# IL17RC

Organism: Homo sapiens
Source: miEAA, miRTarBase mature

microRNAs (4):
hsa-miR-20a-5p, hsa-miR-940, hsa-let-7b-5p, hsa-miR-26b-5p
